# synaptic transmission, GABAergic (GO:0051932)

Organism: Caenorhabditis elegans
Source: WormEnrichr library Coexpression Predicted GO Biological Process 2018
Set type: genes predicted for the term from their co-expression with genes already linked to it

Genes (200):
abts-3, acr-12, acr-18, acr-2, acr-5, acr-6, acy-2, amt-2, amt-3, atl-1, C01F1.6, cab-1, cal-4, ceh-24, cha-1, chc-1, cho-1, ckk-1, ckr-2, cls-2, cmk-1, cnt-1, cpna-4, cpna-5, cwp-5,
daf-2, daf-37, daf-4, daf-5, dkf-2, dop-1, dop-2, dop-3, dop-5, dop-6, dyn-1, eat-4, eat-6, egl-2, egl-21, egl-3, egl-36, egl-4, egl-47, emb-8, exp-1, F10E7.9, F21D12.3, F25B5.5, F43C9.2,
F54C9.7, fln-1, flp-1, flp-12, flp-7, flp-9, gar-1, gar-2, gbb-1, gbb-2, gcy-15, gcy-18, gcy-28, glc-3, glr-3, glr-5, gnrr-4, gpa-14, gpa-7, gpcp-1, grk-2, hecd-1, hif-1, hipr-1, hsp-90,
ida-1, ins-17, irk-1, itsn-1, jnk-1, K02E10.7, K09E9.4, K11H12.9, kcc-2, kcnl-2, kin-1, klu-2, kvs-1, lgc-10, lgc-30, lgc-31, lgc-38, lgc-39, lgc-4, lgc-41, lgc-46, lgc-56, lgc-57, lgc-58, lim-4,
lin-41, lite-1, madd-4, marc-5, mca-3, mdt-17, mec-1, mec-10, mec-14, mec-18, mec-4, mec-7, mec-9, mef-2, mgl-3, mnk-1, mod-1, mtm-6, nca-2, ncx-4, nhr-6, nlp-14, nmr-1, npr-14, npr-16,
npr-18, npr-27, npr-28, npr-3, nra-1, nsf-1, olrn-1, osm-3, pad-1, pcf-11, pde-1, pde-2, pde-3, pde-4, pde-6, pdfr-1, phkb-1, pitr-1, pkc-1, pmr-1, ptl-1, qui-1, rab-3, rabx-5, rbf-1,
rga-6, rimb-1, rrf-3, sbt-1, scd-2, ser-2, ser-3, ser-4, ser-7, slo-2, snet-1, snn-1, snt-3, snt-4, snt-5, snt-7, sulp-1, tag-180, tat-3, tbc-17, tbc-8, trk-1, trp-2, twk-17, twk-29,
twk-39, tyra-3, ubc-17, ubc-21, unc-10, unc-103, unc-104, unc-11, unc-13, unc-14, unc-16, unc-17, unc-18, unc-2, unc-26, unc-41, unc-49, unc-58, unc-7, unc-77, unc-79, unc-80, unc-9, wrn-1, zyg-8
